GO term: negative regulation of renal phosphate excretion
Species: Canis lupus familiaris
Database: Gene Ontology annotations
Description: Any process that stops, prevents or reduces the frequency, rate or extent of renal phosphate excretion.
Identifier: GO:1903403
Synonyms: down regulation of renal phosphate excretion; down regulation of renal phosphate ion excretion; down-regulation of renal phosphate excretion; down-regulation of renal phosphate ion excretion; downregulation of renal phosphate excretion; downregulation of renal phosphate ion excretion
Parent terms: is a negative regulation of multicellular organismal process; is a regulation of renal phosphate excretion
Regulates: negatively regulates renal phosphate excretion
Aspect: biological process
Evidence codes: IEA electronic annotation

Genes annotated directly (1):
- STC1 (stanniocalcin 1): involved in, IEA
